Organism: Sus scrofa
Source: Gene Ontology annotations
Aspect: cellular component
Evidence codes: IEA electronic annotation

Genes annotated directly (2):
- AQP2 (aquaporin 2): located in, IEA
- KCNQ1 (potassium voltage-gated channel subfamily Q member 1): located in, IEA

Further genes annotated to more specific terms (17):
DNAJC19, HM13, K7GLN3, LOC100513601, LOC100626428, LOC100626988, NDUFAF5, SLA-1, SLA-2, SLA-3, SLA-6, SLA-7, SLA-8, SPPL2A, SPPL2B, SPPL2C, SPPL3

GO term: lumenal side of membrane
The leaflet of an organelle membrane that faces the lumen, including any protein embedded in, attached to, or peripherally associated with it.
Identifier: GO:0098576
Parent terms: is a side of membrane
Child terms with annotated genes: lumenal side of endoplasmic reticulum membrane (14); matrix side of mitochondrial inner membrane (3)
